# PMC8065698 F2

Organism: Homo sapiens
Source: Enrichr library PFOCR Pathways 2023
Set type: genes read from a pathway figure of a published paper
Resource: https://pfocr.wikipathways.org/

Genes (10):
- EIF2A (eukaryotic translation initiation factor 2A)
- MAK (male germ cell associated kinase)
- MYD88 (MYD88 innate immune signal transduction adaptor)
- NOD2 (nucleotide binding oligomerization domain containing 2)
- RIPK2 (receptor interacting serine/threonine kinase 2)
- TLR2 (toll like receptor 2)
- TLR4 (toll like receptor 4)
- TNF (tumor necrosis factor)
- TRAF2 (TNF receptor associated factor 2)
- XBP1 (X-box binding protein 1)

Study: PMC8065698
